Disease: disease of anatomical entity
Species: Xenopus laevis
Database: Alliance of Genome Resources disease annotations
Description: A disease that manifests in a defined anatomical structure.
Identifier: DOID:7
Parent terms: is a disease
Child terms with annotated genes: thoracic disease (2366); cardiovascular system disease (1986); reproductive system disease (1183); integumentary system disease (1667); musculoskeletal system disease (2935); endocrine system disease (2397); immune system disease (1802); hematopoietic system disease (1013); gastrointestinal system disease (2446); nervous system disease (6685); Skin and Connective Tissue Diseases (2851); Immune & Inflammatory Diseases (1978); Hemic and Lymphatic Diseases (1310); Urogenital Diseases (2067)
Further genes annotated only to more specific terms: 9104
Evidence codes: IEA electronic annotation

Associated genes (42):
- acss2.2.L (acyl-CoA synthetase short-chain family member 2, gene 2 L homeolog): marker via orthology, IEA based on ACSS2 (Hsa)
- acss2.2.S (acyl-CoA synthetase short-chain family member 2, gene 2 S homeolog): marker via orthology, IEA based on ACSS2 (Hsa)
- acss2.L (acyl-CoA synthetase short chain family member 2, gene 1 L homeolog): marker via orthology, IEA based on ACSS2 (Hsa)
- agtr2.L (angiotensin II receptor type 2 L homeolog): implicated via orthology, IEA based on AGTR2 (Hsa)
- ambp.L (alpha-1-microglobulin/bikunin precursor L homeolog): marker via orthology, IEA based on AMBP (Hsa)
- cebpb.L (CCAAT enhancer binding protein beta L homeolog): marker via orthology, IEA based on CEBPB (Hsa)
- cebpb.S (CCAAT enhancer binding protein beta S homeolog): marker via orthology, IEA based on CEBPB (Hsa)
- ctla4.L (cytotoxic T-lymphocyte associated protein 4 L homeolog): marker via orthology, IEA based on CTLA4 (Hsa)
- ctla4.S (cytotoxic T-lymphocyte associated protein 4 S homeolog): marker via orthology, IEA based on CTLA4 (Hsa)
- cyp3a4.2.L (cytochrome P450 family 3 subfamily A member 4, gene 2 L homeolog): marker via orthology, IEA based on CYP3A4 (Hsa)
- cyp3a4.L (cytochrome P450 family 3 subfamily A member 4, gene 1 L homeolog): marker via orthology, IEA based on CYP3A4 (Hsa)
- cysltr1.L (cysteinyl leukotriene receptor 1 L homeolog): implicated via orthology, IEA based on CYSLTR1 (Hsa)
- cysltr1.S (cysteinyl leukotriene receptor 1 S homeolog): implicated via orthology, IEA based on CYSLTR1 (Hsa)
- hoxa13.L (homeobox A13 L homeolog): implicated via orthology, IEA based on HOXA13 (Hsa)
- hoxa13.S (homeobox A13 S homeolog): implicated via orthology, IEA based on HOXA13 (Hsa)
- il10.L (interleukin 10 L homeolog): marker via orthology, IEA based on IL10 (Hsa)
- il10.S (interleukin 10 S homeolog): marker via orthology, IEA based on IL10 (Hsa)
- irf6.2.L (interferon regulatory factor 6, gene 2 L homeolog): implicated via orthology, IEA based on IRF6 (Hsa)
- irf6.2.S (interferon regulatory factor 6, gene 2 S homeolog): implicated via orthology, IEA based on IRF6 (Hsa)
- irf6.S (interferon regulatory factor 6 S homeolog): implicated via orthology, IEA based on IRF6 (Hsa)
- mki67.L (marker of proliferation Ki-67 L homeolog): marker via orthology, IEA based on MKI67 (Hsa)
- mki67.S (marker of proliferation Ki-67 S homeolog): marker via orthology, IEA based on MKI67 (Hsa)
- pdgfb.L (platelet derived growth factor subunit B L homeolog): marker via orthology, IEA based on PDGFB (Hsa)
- pdgfb.S (platelet derived growth factor subunit B S homeolog): marker via orthology, IEA based on PDGFB (Hsa)
- pla2g7.L (phospholipase A2 group VII L homeolog): marker via orthology, IEA based on PLA2G7 (Hsa)
- pomc.L (proopiomelanocortin L homeolog): marker via orthology, IEA based on POMC (Hsa)
- pomc.S (proopiomelanocortin S homeolog): marker via orthology, IEA based on POMC (Hsa)
- sdc1.L (syndecan 1 L homeolog): implicated via orthology, IEA based on SDC1 (Hsa)
- sdc1.S (syndecan 1 S homeolog): implicated via orthology, IEA based on SDC1 (Hsa)
- serpinc1.L (serpin peptidase inhibitor, clade C (antithrombin), member 1 L homeolog): implicated via orthology, IEA based on SERPINC1 (Hsa)
- serpinc1.S (serpin peptidase inhibitor, clade C (antithrombin), member 1 S homeolog): implicated via orthology, IEA based on SERPINC1 (Hsa)
- serpinf1.L (serpin peptidase inhibitor, clade F (alpha-2 antiplasmin, pigment epithelium derived factor), member 1 L homeolog): implicated via orthology, IEA based on SERPINF1 (Hsa)
- tlr2.L (toll like receptor 2 L homeolog): marker via orthology, IEA based on TLR2 (Hsa)
- tlr2.S (toll like receptor 2 S homeolog): marker via orthology, IEA based on TLR2 (Hsa)
- tnfaip6.L (TNF alpha induced protein 6 L homeolog): implicated via orthology, IEA based on TNFAIP6 (Hsa)
- tnfaip6.S (TNF alpha induced protein 6 S homeolog): implicated via orthology, IEA based on TNFAIP6 (Hsa)
- tnfrsf11a.L (tumor necrosis factor receptor superfamily member 11a L homeolog): marker via orthology, IEA based on TNFRSF11A (Hsa)
- tnfrsf11a.S (tumor necrosis factor receptor superfamily member 11a S homeolog): marker via orthology, IEA based on TNFRSF11A (Hsa)
- vdr.L (vitamin D receptor L homeolog): implicated via orthology, IEA based on VDR (Hsa)
- vdr.S (vitamin D receptor S homeolog): implicated via orthology, IEA based on VDR (Hsa)
- wnt4.L (Wnt family member 4 L homeolog): implicated via orthology, IEA based on WNT4 (Hsa)
- wnt4.S (Wnt family member 4 S homeolog): implicated via orthology, IEA based on WNT4 (Hsa)
